Rheumatic aortic stenosis
Homo sapiens, DisGeNET, all sources

UMLS: C0155567
Class: Disease or Syndrome

Score 0.1 to 0.3 (7):
- ENO3 (enolase 3)
- NPPC (natriuretic peptide C)
- TNF (tumor necrosis factor)
- LPA (lipoprotein(a))
- DOCK6 (dedicator of cytokinesis 6)
- TEX41 (testis expressed 41)
- LINC01708 (long independently transcribed non-coding RNA 1708)
